Phenotype: Thick oral frenulum
Species: Homo sapiens
Database: Human Phenotype Ontology gene annotations
Description: Increased thickness of an oral frenulum, flaps of mucous membrane that extend from the midline gingiva to the upper or lower lip.
Identifier: HP:0034414
Synonyms: oral frenulum, thick
Parent terms: is a Abnormal oral frenulum morphology

Genes with this phenotype in their diseases (1):
- DYM (dymeclin): Dyggve-Melchior-Clausen disease (OMIM:223800, 1/2)
